Organism: Homo sapiens
Source: miEAA, miRPathDB Reactome mature

microRNAs (18):
- hsa-miR-138-5p
- hsa-miR-185-5p
- hsa-miR-125a-5p
- hsa-miR-126-3p
- hsa-miR-143-3p
- hsa-miR-10b-5p
- hsa-miR-29b-3p
- hsa-miR-184
- hsa-miR-125b-5p
- hsa-miR-518c-5p
- hsa-miR-21-5p
- hsa-miR-29a-3p
- hsa-miR-708-5p
- hsa-miR-34a-5p
- hsa-miR-222-3p
- hsa-miR-29c-3p
- hsa-miR-4285
- hsa-miR-214-3p

microRNA set: Regulation of TP53 Activity through Association with Co-factors
